Organism: Homo sapiens
Source: DSigDB
Evidence: approved drug, PubChem bioassay activity

Targets (9):
- ABCB6 (ATP binding cassette subfamily B member 6 (LAN blood group))
- ABCC9 (ATP binding cassette subfamily C member 9)
- CYP1A2 (cytochrome P450 family 1 subfamily A member 2)
- CYP2C19 (cytochrome P450 family 2 subfamily C member 19)
- CYP2C9 (cytochrome P450 family 2 subfamily C member 9)
- CYP2D6 (cytochrome P450 family 2 subfamily D member 6 (gene/pseudogene))
- CYP3A4 (cytochrome P450 family 3 subfamily A member 4)
- KCNJ11 (potassium inwardly rectifying channel subfamily J member 11)
- PTBP1 (polypyrimidine tract binding protein 1)

Compound: minoxidil
